GO term: pseudouridine synthesis
Species: Dictyostelium discoideum
Database: Gene Ontology annotations
Description: The intramolecular conversion of uridine to pseudouridine within an RNA molecule.
Identifier: GO:0001522
Synonyms: pseudouridylation
Parent terms: is a RNA modification
Child terms with annotated genes: rRNA pseudouridine synthesis (11); tRNA pseudouridine synthesis (6); snRNA pseudouridine synthesis (3); mRNA pseudouridine synthesis (6)
Aspect: biological process
Evidence codes: IBA biological aspect of ancestor; IEA electronic annotation

Genes annotated directly (1):
- pus7 (tRNA pseudouridine synthase D): involved in, IEA; IBA

Genes annotated directly: involved in, IEA (18):
pus3, DDB_G0277359, DDB_G0283061, DDB_G0281097, DDB_G0271796, DDB_G0282961, DDB_G0276449, nola1, DDB_G0281619, DDB_G0285543, nola3, nola4, DDB_G0286567, DDB_G0267794, DDB_G0280463, pus1, DDB_G0276085, DDB_G0268118

Further genes annotated to more specific terms (2):
- DDB_G0267822 (hypothetical protein)
- nola2 (H/ACA RNP complex subunit 2)
